# eukaryotic translation initiation factor 2B complex

Organism: Arabidopsis thaliana
Source: Gene Ontology annotations
Aspect: cellular component
Evidence codes: IBA biological aspect of ancestor

A multisubunit guanine nucleotide exchange factor which catalyzes the exchange of GDP bound to initiation factor eIF2 for GTP, generating active eIF2-GTP. In humans, it is composed of five subunits, alpha, beta, delta, gamma and epsilon.

Genes annotated directly: part of, IBA (9):
AT3G02270 AT1G48970 AT4G18300 AT5G38640 AT1G72340 AT1G53880 AT2G34970 AT2G44070 AT3G07300

Identifier: GO:0005851
Synonyms: eIF-2B; eif2B
Parent terms: is a guanyl-nucleotide exchange factor complex; part of cytoplasm
